# fmn

Organism: Homo sapiens
Source: Harmonizome dataset GeneRIF Biological Term Annotations
Set type: biological term
Association: gene-biological term associations from literature-supported statements describing functions of genes
Measurement: association by literature curation

Genes (12):
- CALM1 (calmodulin 1)
- FMN1 (formin 1)
- FMN2 (formin 2)
- MTRR (5-methyltetrahydrofolate-homocysteine methyltransferase reductase)
- NOS1 (nitric oxide synthase 1)
- NOS2 (nitric oxide synthase 2)
- POR (cytochrome p450 oxidoreductase)
- RFK (riboflavin kinase)
- SOD1 (superoxide dismutase 1)
- SPIRE1 (spire type actin nucleation factor 1)
- SPIRE2 (spire type actin nucleation factor 2)
- TKFC (triokinase and FMN cyclase)
